nuclear-transcribed mRNA poly(A) tail shortening
Candida dubliniensis CD36, Gene Ontology annotations

Shortening of the poly(A) tail of a nuclear-transcribed mRNA from full length to an oligo(A) length.

Identifier: GO:0000289
Parent terms: is a nuclear-transcribed mRNA catabolic process; part of nuclear-transcribed mRNA catabolic process, deadenylation-dependent decay
Aspect: biological process
Evidence codes: IEA electronic annotation

Genes annotated directly (2):
- CD36_03170 (polyadenylate-binding protein): acts upstream of or within, IEA
- CD36_73530 (CCR4-NOT core subunit): acts upstream of or within, IEA
